Organism: Danio rerio
Source: Alliance of Genome Resources disease annotations
Evidence codes: IEA electronic annotation

Associated genes (1):
- nhej1 (nonhomologous end-joining factor 1): implicated via orthology, IEA based on NHEJ1 (Hsa)

Disease: severe combined immunodeficiency 124
A severe combined immunodeficiency that is characterized by the onset of recurrent infections in infancy or early childhood and that has material basis in homozygous or compound heterozygous mutation in the NHEJ1 gene on chromosome 2q35.
Identifier: DOID:0061090
Synonyms: CERNUNNOS-XLF DEFICIENCY; IMD124; Immunodeficiency 124; NHEJ1 Syndrome; SCID, Autosomal Recessive, T Cell-Negative, B Cell-Negative, NK Cell-Positive, with Microcephaly, Growth Retardation, and Sensitivity to Ionizing Radiation; Severe Combined Immunodeficiency with Microcephaly, Growth Retardation, and Sensitivity to Ionizing Radiation
Parent terms: is a autosomal recessive disease; is a microcephaly; is a severe combined immunodeficiency; is a Growth Disorders
